ALDH1L2
Homo sapiens, miEAA, miRTarBase mature

microRNAs (10):
- hsa-miR-1306-5p
- hsa-miR-1976
- hsa-miR-4474-3p
- hsa-miR-4722-3p
- hsa-miR-5087
- hsa-miR-660-3p
- hsa-miR-6727-3p
- hsa-miR-6730-3p
- hsa-miR-6747-3p
- hsa-miR-7108-5p
